# GGGGAGC

Organism: Mus musculus
Source: miEAA, miRBase Seed family mature

microRNAs (1):
mmu-miR-6986-5p
